Organism: Bos taurus
Source: Gene Ontology annotations
Aspect: biological process
Evidence codes: IBA biological aspect of ancestor; IEA electronic annotation

Genes annotated directly (3):
- BLMH (bleomycin hydrolase): involved in, IBA
- CBS (cystathionine beta-synthase): involved in, IEA
- MTRR (5-methyltetrahydrofolate-homocysteine methyltransferase reductase): involved in, IEA

GO term: L-homocysteine catabolic process
The chemical reactions and pathways resulting in the breakdown of L-homocysteine, the amino acid alpha-amino-gamma-mercaptobutanoic acid.
Identifier: GO:0043418
Synonyms: homocysteine breakdown; homocysteine catabolism; homocysteine degradation
Parent terms: is a sulfur amino acid catabolic process; is a amino acid catabolic process; is a homocysteine metabolic process; is a non-proteinogenic amino acid catabolic process
